Organism: Mus musculus
Source: MSigDB 2026.2.Mm, Mammalian Phenotype Ontology

Members (79):
- Bcat2 (branched chain aminotransferase 2, mitochondrial)
- Inhba (inhibin beta-A)
- Trp53 (transformation related protein 53)
- Ctc1 (CTS telomere maintenance complex component 1)
- Scd1 (stearoyl-Coenzyme A desaturase 1)
- Lmna (lamin A)
- Mplkip (M-phase specific PLK1 intereacting protein)
- Dsg3 (desmoglein 3)
- Ttc7 (tetratricopeptide repeat domain 7)
- Tmem79 (transmembrane protein 79)
- Otc (ornithine transcarbamylase)
- Twist2 (twist basic helix-loop-helix transcription factor 2)
- Tal1 (T cell acute lymphocytic leukemia 1)
- Ksr1 (kinase suppressor of ras 1)
- Lbr (lamin B receptor)
- Zdhhc21 (zinc finger, DHHC domain containing 21)
- Slc27a4 (solute carrier family 27 (fatty acid transporter), member 4)
- Acd (adrenocortical dysplasia)
- Hr (Hr, lysine demethylase and nuclear receptor corepressor)
- Dsp (desmoplakin)
- Clps (colipase, pancreatic)
- Zdhhc13 (zinc finger, DHHC domain containing 13)
- Trps1 (transcriptional repressor GATA binding 1)
- B4galt1 (UDP-Gal:betaGlcNAc beta 1,4- galactosyltransferase, polypeptide 1)
- Scd2 (stearoyl-Coenzyme A desaturase 2)
- Ikbkg (inhibitor of kappaB kinase gamma)
- Cd109 (CD109 antigen)
- Spink1 (serine peptidase inhibitor, Kazal type 1)
- Ppp1r13l (protein phosphatase 1, regulatory subunit 13 like)
- Idua (iduronidase, alpha-L)
- Cst6 (cystatin E/M)
- Edar (ectodysplasin-A receptor)
- Col17a1 (collagen, type XVII, alpha 1)
- Dsg4 (desmoglein 4)
- Mcm2 (minichromosome maintenance complex component 2)
- Ass1 (argininosuccinate synthetase 1)
- Zeb1 (zinc finger E-box binding homeobox 1)
- Frem2 (Fras1 related extracellular matrix protein 2)
- Gsdma3 (gasdermin A3)
- Elovl3 (ELOVL fatty acid elongase 3)
- Krt76 (keratin 76)
- Itpkb (inositol 1,4,5-trisphosphate 3-kinase B)
- Dgat1 (diacylglycerol O-acyltransferase 1)
- Lrp6 (low density lipoprotein receptor-related protein 6)
- Rora (RAR-related orphan receptor alpha)
- Sox18 (SRY (sex determining region Y)-box 18)
- Mthfr (methylenetetrahydrofolate reductase)
- Pdx1 (pancreatic and duodenal homeobox 1)
- Ctsl (cathepsin L)
- Edaradd (EDAR associated via death domain)
- Ercc2 (excision repair cross-complementing rodent repair deficiency, complementation group 2)
- Pkp3 (plakophilin 3)
- Itpr3 (inositol 1,4,5-triphosphate receptor 3)
- Nags (N-acetylglutamate synthase)
- Tmprss6 (transmembrane serine protease 6)
- Sgk3 (serum/glucocorticoid regulated kinase 3)
- Grhl1 (grainyhead like transcription factor 1)
- Tbk1 (TANK-binding kinase 1)
- Clcn1 (chloride channel, voltage-sensitive 1)
- Hoxc13 (homeobox C13)
- Nek1 (NIMA (never in mitosis gene a)-related expressed kinase 1)
- Rhbdf2 (rhomboid 5 homolog 2)
- Ndufs4 (NADH:ubiquinone oxidoreductase core subunit S4)
- Foxe1 (forkhead box E1)
- Degs1 (delta 4-desaturase, sphingolipid 1)
- Runx3 (runt related transcription factor 3)
- Fam83h
- Kl (klotho)
- Scg5 (secretogranin V)
- Eda (ectodysplasin-A)
- Fa2h (fatty acid 2-hydroxylase)
- Pld4 (phospholipase D family member 4)
- Aifm1 (apoptosis-inducing factor, mitochondrion-associated 1)
- Egfr (epidermal growth factor receptor)
- Sfn (stratifin)
- Stat5b (signal transducer and activator of transcription 5B)
- Htra2 (HtrA serine peptidase 2)
- Prss8 (serine protease 8 (prostasin))
- Cux1 (cut-like homeobox 1)

Set: MP_SPARSE_HAIR
body hair that is less dense; may be due to reduced follicle numbers or due to the inability to retain some of the hairs of the coat over time
Exact source: MP:0000416
